Organism: Drosophila melanogaster
Source: TFLink, small- and large-scale evidence

Targets (63):
- REPTOR (Repressed by TOR)
- mRpL23 (mitochondrial ribosomal protein L23)
- elav (embryonic lethal abnormal vision)
- Fkbp14 (FK506-binding protein 14)
- Alg3 (ALG3, alpha-1,3- mannosyltransferase)
- RpL7 (Ribosomal protein L7)
- CG8446
- CG1105 (uncharacterized protein)
- Ptpmeg2 (Protein tyrosine phosphatase Meg2)
- RpL28 (Ribosomal protein L28)
- CG1275 (uncharacterized protein)
- CG10355
- Rtnl1-RD
- CG1142 (uncharacterized protein)
- CG11309 (uncharacterized protein)
- CG8036 (uncharacterized protein)
- MESR4-RB
- Fur1 (Furin 1)
- E23 (Early gene at 23)
- CG11076 (uncharacterized protein)
- jp (junctophilin)
- CG32276 (uncharacterized protein)
- gry-RB
- RpL27 (Ribosomal protein L27)
- melt (melted)
- anne (anne boleyn)
- Vps33B (Vacuolar protein sorting 33B)
- Shc (SHC-adaptor protein)
- eIF2Bbeta (eukaryotic translation initiation factor 2B subunit beta)
- Bdp1 (B double prime 1)
- Irbp18 (Inverted repeat binding protein 18 kDa)
- eIF1 (eukaryotic translation initiation factor 1)
- CG33116 (uncharacterized protein)
- mrj (mrj)
- Rtnl1 (Reticulon-like1)
- PIG-F (Phosphatidylinositol glycan anchor biosynthesis class F)
- Lipt1 (Lipoyltransferase 1)
- RpL18A (Ribosomal protein L18A)
- RpS3A (Ribosomal protein S3A)
- CHMP2B (Charged multivesicular body protein 2b)
- Tcs5 (Threonyl-carbamoyl synthesis 5)
- CG5953 (uncharacterized protein)
- APP-BP1 (beta-Amyloid precursor protein binding protein 1)
- CG7668 (uncharacterized protein)
- HmgZ (HMG protein Z)
- caly (calypso)
- CG6565 (uncharacterized protein)
- Lon (Lon protease)
- MESR4 (Misexpression suppressor of ras 4)
- moody (moody)
- CG7632 (uncharacterized protein)
- gry (gryzun)
- Ugalt (UDP-galactose transporter)
- CG1607 (uncharacterized protein)
- RpL23A (Ribosomal protein L23A)
- goe (gone early)
- PAN3 (Poly(A) specific ribonuclease subunit PAN3)
- Ripalpha (RPA-interacting protein alpha)
- ATPsynbeta (ATP synthase, beta subunit)
- CG1965 (uncharacterized protein)
- l(2)not2
- Rdh1 (Retinol dehydrogenase 1)
- Elp5 (Elongator complex protein 5)

Transcription factor: Sidpn (similar to Deadpan)
